positive regulation of cardioblast differentiation (GO:0051891)
Homo sapiens, miEAA, GO Annotations indirect mature

microRNAs (72):
hsa-miR-6881-5p, hsa-miR-378e, hsa-miR-4747-3p, hsa-miR-555, hsa-miR-6787-5p, hsa-miR-6771-3p, hsa-miR-4747-5p, hsa-miR-375-3p, hsa-miR-422a, hsa-miR-6826-3p, hsa-miR-3622b-5p, hsa-miR-378d, hsa-miR-3919, hsa-miR-142-5p, hsa-miR-4745-3p, hsa-miR-7112-5p, hsa-miR-148a-3p, hsa-miR-5008-5p, hsa-miR-631, hsa-miR-548at-5p, hsa-miR-145-5p, hsa-miR-1277-5p, hsa-miR-378f, hsa-miR-26b-5p, hsa-miR-4684-5p,
hsa-miR-141-3p, hsa-miR-200a-3p, hsa-miR-5579-5p, hsa-miR-23a-5p, hsa-miR-378i, hsa-miR-378a-3p, hsa-miR-6089, hsa-miR-199a-5p, hsa-miR-3690, hsa-miR-16-5p, hsa-miR-510-3p, hsa-miR-1908-5p, hsa-miR-193a-3p, hsa-miR-5011-5p, hsa-miR-615-3p, hsa-miR-663a, hsa-miR-3675-3p, hsa-miR-378b, hsa-miR-335-5p, hsa-miR-324-5p, hsa-miR-137-3p, hsa-miR-378h, hsa-miR-3123, hsa-miR-6126, hsa-miR-5009-5p,
hsa-miR-8058, hsa-miR-23b-5p, hsa-miR-26a-5p, hsa-miR-219b-3p, hsa-miR-378c, hsa-miR-548c-3p, hsa-miR-5196-5p, hsa-miR-21-5p, hsa-miR-30a-5p, hsa-miR-6832-3p, hsa-miR-6820-5p, hsa-miR-153-5p, hsa-miR-1538, hsa-miR-190a-3p, hsa-miR-5580-3p, hsa-miR-3679-3p, hsa-miR-302f, hsa-miR-3661, hsa-miR-4493, hsa-miR-4446-5p, hsa-miR-29b-3p, hsa-miR-619-3p
